# invasive ductal carcinoma

Organism: Drosophila melanogaster
Source: Alliance of Genome Resources disease annotations
Evidence codes: IEA electronic annotation

A breast ductal carcinoma that is characterized by infiltration into the fibrous or fatty tissue of the breast outside of the duct where it originated.

Associated genes (33):
- Crk (Crk oncogene): marker via orthology, IEA based on CRKL (Hsa)
- PCNA2 (Proliferating cell nuclear antigen 2): marker via orthology, IEA based on PCNA (Hsa)
- RunxA (Runt related A): implicated via orthology, IEA based on RUNX3 (Hsa)
- hyd (hyperplastic discs): implicated via orthology, IEA based on UBR5 (Hsa)
- Meltrin (meltrin): implicated via orthology, IEA based on ADAM28 (Hsa)
- rad50 (rad50): marker via orthology, IEA based on RAD50 (Hsa)
- aPKC (atypical protein kinase C): marker via orthology, IEA based on PRKCI (Hsa)
- Mkk4 (MAP kinase kinase 4): marker via orthology, IEA based on MAP2K4 (Hsa)
- Antp (Antennapedia): marker via orthology, IEA based on HOXB7 (Hsa)
- Mdr65 (Multi drug resistance 65): implicated via orthology, IEA based on ABCB1 (Hsa)
- RunxB (Runt related B): implicated via orthology, IEA based on RUNX3 (Hsa)
- CG10226 (uncharacterized protein): implicated via orthology, IEA based on ABCB1 (Hsa)
- run (runt): implicated via orthology, IEA based on RUNX3 (Hsa)
- E(z) (Enhancer of zeste): marker via orthology, IEA based on EZH2 (Hsa)
- CG1620 (uncharacterized protein): marker via orthology, IEA based on MIER3 (Hsa)
- shf (shifted): marker via orthology, IEA based on WIF1 (Hsa)
- Pvr (PDGF- and VEGF-receptor related): marker via orthology, IEA based on KIT (Hsa)
- XRCC1 (XRCC1): implicated via orthology, IEA based on XRCC1 (Hsa)
- Akt (Akt kinase): implicated via orthology, IEA based on AKT1 (Hsa)
- aurA (aurora A): marker via orthology, IEA based on AURKA (Hsa)
- Brms1 (BRMS1 transcriptional repressor): marker via orthology, IEA based on BRMS1 (Hsa)
- sima (similar): marker via orthology, IEA based on HIF1A (Hsa)
- Mdr49 (Multi drug resistance 49): implicated via orthology, IEA based on ABCB1 (Hsa)
- BI-1 (Bax Inhibitor-1): marker via orthology, IEA based on Tmbim6 (Rno)
- Mdr50 (Multi drug resistance 50): implicated via orthology, IEA based on ABCB1 (Hsa)
- croc (crocodile): marker via orthology, IEA based on FOXC1 (Hsa)
- CycD (Cyclin D): marker via orthology, IEA based on CCND3 (Hsa)
- CG32536 (uncharacterized protein): marker via orthology, IEA based on EBAG9 (Hsa)
- arm (armadillo): marker via orthology, IEA based on JUP (Hsa)
- dco (discs overgrown): implicated via orthology, IEA based on CSNK1E (Hsa)
- PCNA (Proliferating cell nuclear antigen): marker via orthology, IEA based on PCNA (Hsa)
- Arpc2 (Actin-related protein 2/3 complex, subunit 2): marker via orthology, IEA based on ARPC2 (Hsa)
- dlg1 (discs large 1): implicated via orthology, IEA based on DLG1 (Hsa)

Identifier: DOID:3008
Synonyms: ductal adenocarcinoma; infiltrating ductal carcinoma of breast; infiltrating duct carcinoma; infiltrating duct carcinoma of breast; infiltrating duct carcinomas; invasive breast ductal carcinoma
Parent terms: is a breast ductal carcinoma
